# meiotic chromosome condensation

Organism: Sus scrofa
Source: Gene Ontology annotations
Aspect: biological process
Evidence codes: IBA biological aspect of ancestor; IMP mutant phenotype

Compaction of chromatin structure prior to meiosis in eukaryotic cells.

Genes annotated directly (3):
- NCAPD2 (non-SMC condensin I complex subunit D2): involved in, IBA
- MASTL (microtubule associated serine/threonine kinase like): involved in, IMP PMID:23843240
- NCAPH2 (non-SMC condensin II complex subunit H2): involved in, IBA

Identifier: GO:0010032
Synonyms: chromosome condensation involved in meiotic cell cycle
Parent terms: is a chromosome condensation; is a chromosome organization involved in meiotic cell cycle
